Organism: Homo sapiens
Source: Harmonizome dataset DepMap CRISPR Gene Dependency
Set type: cell line
Association: gene-cell line associations by sensitivity of cell line to gene knockdown
Measurement: relative cell proliferation

Genes (417):
NFATC1, MFSD12, ERGIC1, TIMM10B, LRPAP1, OSGIN2, MOSMO, ZBTB14, KCNJ2, VPREB1, ERG, CTNS, BLNK, SLC7A3, NPRL2, SLC19A1, PRDX6, EXOC6, CD79B, IGLL1, ZNRF4, TAF9, GCLM, MEF2D, PDXK,
FBXL5, FEM1A, OSCAR, SNX8, DCTD, CCDC77, OR10K2, CDH15, LDLRAP1, BICRAL, IGFALS, CEP57, SLC2A5, DEPDC5, ATP6V0A2, SRGAP3, PAX5, PAPSS1, GCLC, CHSY1, SLC7A11, MARCHF2, LCE3D, DENND4A, NFATC4,
VAC14, ZNF592, CDC50A, MATN4, CDH5, PIK3CD, MYOCD, PTEN, LRP8, ATP2A3, ID3, CDHR3, VIPAS39, OR5F1, FOXB2, EBF1, NSD1, NABP2, OR2AP1, KRT6A, PTPRZ1, SREBF2, UGDH, FAM167A, STK32B,
C11orf71, PDE4A, FLYWCH2, ANKRD54, SLC12A2, SLF1, XYLT1, PSEN1, KRTAP10-11, SYK, PRR30, SWSAP1, IKZF1, MCRIP2, OR10H5, PSENEN, GIGYF2, MALSU1, PCK1, GNPAT, CSRNP2, CYP26C1, TLCD2, GTPBP3, OR2M7,
SUOX, LDLR, CHST11, SLC25A19, SPTBN5, ECT2L, SYCE3, ERMAP, MTHFS, IL1R2, NTNG2, ZFAT, TMEM141, RAD54L2, CUEDC1, FLACC1, PDX1, TPK1, KRT19, TMEM8B, PTH1R, SLC6A5, FANCL, TMEM181, ZNF629,
WFDC10B, EIF4EBP3, SLC35C1, BEND3, ATP13A1, LAT2, EDC3, ARSA, TRAPPC9, KGD4, CD79A, CENPU, PDZD8, FTHL17, KPNA3, CEND1, RIPK3, HADHA, PAEP, GALE, LIPT2, PCYT2, NUFIP2, FBXO47, KHDC4,
SETD1B, BTK, TAF3, KRTAP10-3, PEDS1, ATF7, SAR1A, CCP110, FRAT2, MSX1, TRIM77, KDM4B, AKT2, VAV1, CMTR2, ZNF778, PCDHA7, COQ5, TRMT10A, EXOC3L1, OR51V1, UBE3D, TMEM200B, SULT2A1, PIM3,
PPCDC, MYB, TAFA3, DUSP29, BORCS8, OLFML2A, D2HGDH, WWC2, UBR7, ZNF679, UBB, IDUA, DMRTB1, OR2V1, SERPINA1, PNPO, FANCD2, CCDC167, DYRK1A, SLC33A1, STK24, NRBP2, AGAP3, TFF1, PKDREJ,
TMEM208, KRTAP13-1, H1-6, ARPC5L, NPAS1, VPS33B, TPPP, KLHL32, SKIC3, HIGD1B, GSS, BAG4, CD1E, FGD5, DPH6, FUT8, MSH3, CEP104, CSPG4, FBXW8, NKAPD1, EPHX3, MSI2, LIPT1, PSMF1,
AQP11, RBM45, ITPKA, UBE2T, KAT7, RAD50, UQCC2, WIPF1, ZBTB5, STT3A, POC1A, SREK1IP1, KRTAP15-1, ABHD11, CREB1, RFX2, ZNF70, KLF2, DMRTA2, EIPR1, RANBP3, MBNL1, G6PD, OR6X1, CCND3,
GDAP2, ZFYVE28, CPSF4L, IQCE, EVA1C, TFB1M, FAAP100, RECQL5, FUT5, COQ6, MTERF4, SLC6A18, CASTOR1, GNPTAB, KRT79, GADD45GIP1, CDC42EP4, PIK3AP1, IRX2, AGAP9, SSH2, SLC25A44, MMP17, FBXO2, PPCS,
TSPAN33, PITPNM3, MYL3, PPM1N, NAT14, ITPR2, DEPTOR, LYSET, ZNF608, SHMT2, GANAB, IL12A, RBM18, DDX39A, TFE3, CHTF18, PMM2, RAB14, TIMM17A, GCSH, CROCC, KAZALD1, UBE2G2, PRR22, IL31,
HBS1L, SRM, SEC24A, PI4K2A, CCL18, CA12, DHX29, RIF1, ATP1B3, SEPTIN3, IRGC, SH3GL1, MAJIN, SMARCD1, SMURF2, ZBTB2, MICU3, MED13L, HCAR1, YTHDF2, TEDC1, FCHSD2, SHISA5, RAD51B, TPM3,
SGSM3, CDIN1, PDCD6, CMIP, SBK2, NGLY1, POLQ, DRC5, TBC1D5, VIP, DIS3L, NIT1, SHB, SDHAF2, RNASET2, GMDS, NCK1, SLC5A3, STIM2, SSH3, CAPS, PTPRN, ERCC8, MNT, GZMH,
OR4D5, UNK, NMNAT1, DDB2, HLA-G, CEP55, SDHA, SET, PFKM, SSBP2, MAP7D1, ERCC4, NSRP1, AURKAIP1, CENPP, CDC42BPG, DENND1A, CNKSR2, HDAC1, LENG8, MAZ, BECN1, SKIC2, MAPKAP1, TTC14,
GPR26, RGPD4, KRT81, CMTM6, MESD, HSD17B6, NCOA5, CBFB, C1QTNF1, IGSF8, PRCP, TTYH3, BMP4, COX19, LIG1, SHBG, PCDHGB1, DCP2, TSC1, HCLS1, KDSR, ELF2, BORCS5, UQCC1, SLC25A5,
KPNA2, PTP4A2, SLC31A1, TNNT2, MTHFD1, GPRIN1, FAM124A, PRKACG, AK2, OR5B2, IGLON5, RFWD3, TMEM63C, RERE, MED15, STRIP1, MEGF8

Gene list: P30OHK
B-Lymphoblastic Leukemia/Lymphoma cell line (Cancer Dependency Map)
Link: https://depmap.org/portal/cell_line/ACH-002059
